Organism: Macaca mulatta
Source: Gene Ontology annotations
Aspect: biological process
Evidence codes: IEA electronic annotation

Genes annotated directly (1):
- BMPR1A (bone morphogenetic protein receptor type 1A): involved in, IEA

GO term: fibrous ring of heart morphogenesis
The developmental process by which a fibrous ring of heart is generated and organized.
Identifier: GO:1905285
Synonyms: anulus fibrosus of heart morphogenesis
Parent terms: is a tissue morphogenesis
